Gene set: A172-central nervous system
Species: Homo sapiens
Database: Enrichr library Achilles fitness
Set type: genes whose shRNA knockdown changes the fitness of a cancer cell line more than in other lines
Resource: http://www.broadinstitute.org/achilles

Fitness increased (74):
- HNF1B (HNF1 homeobox B)
- AGA (aspartylglucosaminidase)
- PSMA2 (proteasome 20S subunit alpha 2)
- COPA (coat protein complex I subunit alpha)
- RBM25 (RNA binding motif protein 25)
- BAG6 (BAG cochaperone 6)
- IK (IK cytokine)
- FAM131B (family with sequence similarity 131 member B)
- EIF2S2 (eukaryotic translation initiation factor 2 subunit beta)
- CDCA8 (cell division cycle associated 8)
- KDM1A (lysine demethylase 1A)
- RPP40 (ribonuclease P/MRP subunit p40)
- IQGAP1 (IQ motif containing GTPase activating protein 1)
- COPZ1 (coat protein complex I subunit zeta 1)
- POLA1 (DNA polymerase alpha 1, catalytic subunit)
- SF3B4 (splicing factor 3b subunit 4)
- CDK9 (cyclin dependent kinase 9)
- MED9 (mediator complex subunit 9)
- ZNF672 (zinc finger protein 672)
- PRSS2 (serine protease 2)
- TTK (TTK protein kinase)
- MCTP1 (multiple C2 and transmembrane domain containing 1)
- SELE (selectin E)
- IGFBP5 (insulin like growth factor binding protein 5)
- DLX6 (distal-less homeobox 6)
- SCAP (SREBF chaperone)
- CFD (complement factor D)
- MED14 (mediator complex subunit 14)
- HNRNPA1 (heterogeneous nuclear ribonucleoprotein A1)
- COX11 (cytochrome c oxidase copper chaperone COX11)
- RANBP1 (RAN binding protein 1)
- BCL2L1 (BCL2 like 1)
- NR5A1 (nuclear receptor subfamily 5 group A member 1)
- NEFL (neurofilament light chain)
- CLASP2 (cytoplasmic linker associated protein 2)
- NFATC3 (nuclear factor of activated T cells 3)
- CAD (carbamoyl-phosphate synthetase 2, aspartate transcarbamylase, and dihydroorotase)
- TSG101 (tumor susceptibility 101)
- SOD1 (superoxide dismutase 1)
- CAND1 (cullin associated and neddylation dissociated 1)
- SRSF3 (serine and arginine rich splicing factor 3)
- TBX3 (T-box transcription factor 3)
- DHPS (deoxyhypusine synthase)
- PAX9 (paired box 9)
- LZIC (leucine zipper and CTNNBIP1 domain containing)
- FOXR1 (forkhead box R1)
- GSS (glutathione synthetase)
- PARP10 (poly(ADP-ribose) polymerase family member 10)
- GPR143 (G protein-coupled receptor 143)
- CCKBR (cholecystokinin B receptor)
- IL2RB (interleukin 2 receptor subunit beta)
- MTHFD1 (methylenetetrahydrofolate dehydrogenase, cyclohydrolase and formyltetrahydrofolate synthetase 1)
- NUP93 (nucleoporin 93)
- TFPI (tissue factor pathway inhibitor)
- HCFC2 (host cell factor C2)
- AGFG1 (ArfGAP with FG repeats 1)
- IMPDH2 (inosine monophosphate dehydrogenase 2)
- KCNE4 (potassium voltage-gated channel subfamily E regulatory subunit 4)
- CRYBB2 (crystallin beta B2)
- SLC6A16 (solute carrier family 6 member 16)
- L3MBTL4 (L3MBTL histone methyl-lysine binding protein 4)
- SNRPD1 (small nuclear ribonucleoprotein D1 polypeptide)
- DLAT (dihydrolipoamide S-acetyltransferase)
- FDPS (farnesyl diphosphate synthase)
- RPS9 (ribosomal protein S9)
- MAX (MYC associated transcriptional regulator X)
- EXOSC4 (exosome component 4)
- UQCRQ (ubiquinol-cytochrome c reductase complex III subunit VII)
- AP2S1 (adaptor related protein complex 2 subunit sigma 1)
- FRK (fyn related Src family tyrosine kinase)
- CARS1 (cysteinyl-tRNA synthetase 1)
- PCDHA11 (protocadherin alpha 11)
- HNRNPA1P10 (heterogeneous nuclear ribonucleoprotein A1 pseudogene 10)
- MPL (MPL proto-oncogene, thrombopoietin receptor)

Fitness decreased (97):
- ARHGAP1 (Rho GTPase activating protein 1)
- POLDIP3 (DNA polymerase delta interacting protein 3)
- DPP7 (dipeptidyl peptidase 7)
- NUMB (NUMB endocytic adaptor protein)
- KLRB1 (killer cell lectin like receptor B1)
- FUT8 (fucosyltransferase 8)
- COL13A1 (collagen type XIII alpha 1 chain)
- TEC (tec protein tyrosine kinase)
- BST2 (bone marrow stromal cell antigen 2)
- ARHGAP20 (Rho GTPase activating protein 20)
- ATF4 (activating transcription factor 4)
- CDH5 (cadherin 5)
- HLA-DQB2 (major histocompatibility complex, class II, DQ beta 2)
- RAB35 (RAB35, member RAS oncogene family)
- EFEMP1 (EGF-like fibulin extracellular matrix protein 1)
- AKNA (AT-hook transcription factor)
- RALBP1 (ralA binding protein 1)
- ABCB5 (ATP binding cassette subfamily B member 5)
- PRKCE (protein kinase C epsilon)
- RIMS3 (regulating synaptic membrane exocytosis 3)
- MDM4 (MDM4 regulator of p53)
- ITGB3BP (integrin subunit beta 3 binding protein)
- SPATS2L (spermatogenesis associated serine rich 2 like)
- TXNDC17 (thioredoxin domain containing 17)
- CCL21 (C-C motif chemokine ligand 21)
- RHCE (Rh blood group CcEe antigens)
- COX6B2 (cytochrome c oxidase subunit 6B2)
- BOK (BCL2 family apoptosis regulator BOK)
- ELAVL2 (ELAV like RNA binding protein 2)
- EED (embryonic ectoderm development)
- ACP7 (acid phosphatase 7, tartrate resistant (putative))
- LBP (lipopolysaccharide binding protein)
- TOMM40 (translocase of outer mitochondrial membrane 40)
- TTLL1 (TTL family tubulin polyglutamylase complex subunit L1)
- APOA5 (apolipoprotein A5)
- FZD3 (frizzled class receptor 3)
- CYP26A1 (cytochrome P450 family 26 subfamily A member 1)
- LRRC74A (leucine rich repeat containing 74A)
- ARL9 (ARF like GTPase 9)
- ACTR3 (actin related protein 3)
- ARPC4 (actin related protein 2/3 complex subunit 4)
- FGD1 (FYVE, RhoGEF and PH domain containing 1)
- MYCBP2 (MYC binding protein 2)
- RETSAT (retinol saturase)
- RPS25 (ribosomal protein S25)
- NDUFC2-KCTD14 (NDUFC2-KCTD14 readthrough)
- TBC1D2B (TBC1 domain family member 2B)
- CXCL16 (C-X-C motif chemokine ligand 16)
- MS4A4A (membrane spanning 4-domains A4A)
- SULF1 (sulfatase 1)
- RNPEP (arginyl aminopeptidase)
- SLC4A7 (solute carrier family 4 member 7)
- PDK2 (pyruvate dehydrogenase kinase 2)
- UBL7 (ubiquitin like 7)
- EBAG9 (estrogen receptor binding site associated antigen 9)
- IKZF2 (IKAROS family zinc finger 2)
- PDCD1 (programmed cell death 1)
- RAB5B (RAB5B, member RAS oncogene family)
- PLEKHG3 (pleckstrin homology and RhoGEF domain containing G3)
- PAX8 (paired box 8)
- ENAM (enamelin)
- CLXN (calaxin)
- TIMM8A (translocase of inner mitochondrial membrane 8A)
- RNF138 (ring finger protein 138)
- F11R (F11 receptor)
- GPR141 (G protein-coupled receptor 141)
- DLX1 (distal-less homeobox 1)
- OR56B1 (olfactory receptor family 56 subfamily B member 1)
- BBOX1 (gamma-butyrobetaine hydroxylase 1)
- API5 (apoptosis inhibitor 5)
- FAM120A (family with sequence similarity 120 member A)
- USP7 (ubiquitin specific peptidase 7)
- PSIP1 (PC4 and SRSF1 interacting protein 1)
- OR3A1 (olfactory receptor family 3 subfamily A member 1)
- MCTS1 (MCTS1 re-initiation and release factor)
- GRIA4 (glutamate ionotropic receptor AMPA type subunit 4)
- TEX30 (testis expressed 30)
- PRPF38B (pre-mRNA processing factor 38B)
- UMODL1 (uromodulin like 1)
- CTPS2 (CTP synthase 2)
- PTER (phosphotriesterase related)
- PRKDC (protein kinase, DNA-activated, catalytic subunit)
- RBP2 (retinol binding protein 2)
- PRODH (proline dehydrogenase 1)
- PCCA (propionyl-CoA carboxylase subunit alpha)
- ARPC4-TTLL3 (ARPC4-TTLL3 readthrough)
- CHRNB2 (cholinergic receptor nicotinic beta 2 subunit)
- CD47 (CD47 molecule)
- PARP6 (poly(ADP-ribose) polymerase family member 6)
- CSF1 (colony stimulating factor 1)
- ACADL (acyl-CoA dehydrogenase long chain)
- APBB3 (amyloid beta precursor protein binding family B member 3)
- PAWR (pro-apoptotic WT1 regulator)
- MARCO (macrophage receptor with collagenous structure)
- CXCR6 (C-X-C motif chemokine receptor 6)
- ESCO1 (establishment of sister chromatid cohesion N-acetyltransferase 1)
- ABCA7 (ATP binding cassette subfamily A member 7)
